Gene set: Reserpine
Species: Homo sapiens
Database: Harmonizome dataset CTD Gene-Chemical Interactions
Description: An alkaloid found in the roots of Rauwolfia serpentina and R. vomitoria. (Chemical Entities of Biological Interest Ontology, CHEBI_28487)
Link: http://ctdbase.org/detail.go?type=chem&acc=D012110
Set type: chemical
Association: gene-chemical associations by manual literature curation
Measurement: association by literature curation

Genes (64):
- ODC1 (ornithine decarboxylase 1)
- TPH1 (tryptophan hydroxylase 1)
- CASP8 (caspase 8)
- CYP3A5 (cytochrome P450 family 3 subfamily A member 5)
- BAX (BCL2 associated X, apoptosis regulator)
- DBH (dopamine beta-hydroxylase)
- MYC (MYC proto-oncogene, bHLH transcription factor)
- HSPG2 (heparan sulfate proteoglycan 2)
- ABCB1 (ATP binding cassette subfamily B member 1)
- DRD2 (dopamine receptor D2)
- CYP1A2 (cytochrome P450 family 1 subfamily A member 2)
- FOS (Fos proto-oncogene, AP-1 transcription factor subunit)
- SNCA (synuclein alpha)
- GRM5 (glutamate metabotropic receptor 5)
- NCF1 (neutrophil cytosolic factor 1)
- GAST (gastrin)
- GNAS (GNAS complex locus)
- CRH (corticotropin releasing hormone)
- CHGB (chromogranin B)
- EGR1 (early growth response 1)
- IAPP (islet amyloid polypeptide)
- CREM (cAMP responsive element modulator)
- IL10 (interleukin 10)
- NR1I2 (nuclear receptor subfamily 1 group I member 2)
- SLC18A1 (solute carrier family 18 member A1)
- CDKN2A (cyclin dependent kinase inhibitor 2A)
- BCL2 (BCL2 apoptosis regulator)
- KCNA3 (potassium voltage-gated channel subfamily A member 3)
- AGTR2 (angiotensin II receptor type 2)
- NOS1 (nitric oxide synthase 1)
- SERPINE1 (serpin family E member 1)
- GNAI1 (G protein subunit alpha i1)
- PRL (prolactin)
- PTGS2 (prostaglandin-endoperoxide synthase 2)
- SLC18A2 (solute carrier family 18 member A2)
- PRSS1 (serine protease 1)
- CAT (catalase)
- ADRA1D (adrenoceptor alpha 1D)
- CDKN1B (cyclin dependent kinase inhibitor 1B)
- PNMT (phenylethanolamine N-methyltransferase)
- GNAO1 (G protein subunit alpha o1)
- CHRM1 (cholinergic receptor muscarinic 1)
- POMC (proopiomelanocortin)
- CCND1 (cyclin D1)
- KCNH2 (potassium voltage-gated channel subfamily H member 2)
- GNAI3 (G protein subunit alpha i3)
- TNFSF10 (TNF superfamily member 10)
- HGF (hepatocyte growth factor)
- CASP3 (caspase 3)
- NGF (nerve growth factor)
- PCNA (proliferating cell nuclear antigen)
- GNAI2 (G protein subunit alpha i2)
- CYP3A4 (cytochrome P450 family 3 subfamily A member 4)
- PENK (proenkephalin)
- TH (tyrosine hydroxylase)
- AMD1 (adenosylmethionine decarboxylase 1)
- NR1I3 (nuclear receptor subfamily 1 group I member 3)
- ABCB11 (ATP binding cassette subfamily B member 11)
- CYP1A1 (cytochrome P450 family 1 subfamily A member 1)
- ERBB2 (erb-b2 receptor tyrosine kinase 2)
- NPY (neuropeptide Y)
- ADRB1 (adrenoceptor beta 1)
- SLC6A3 (solute carrier family 6 member 3)
- ABCG2 (ATP binding cassette subfamily G member 2 (JR blood group))
